# MAPK10 (mitogen-activated protein kinase 10)

Organism: Homo sapiens
Source: KEA3, ARCHS4.coexp library
Content: genes co-expressed with the kinase across public RNA-seq samples

Co-expressed genes (300):
ABAT, ABI2, ACTL6B, ADAM22, ADCY1, ADD2, ADGRB3, ADGRL3, AK5, AKAP6, AMPH, ANK2, ANKS1B, APBA1, APBA2, APBB1, APC, APLP1, ARHGAP21, ARHGEF9, ARNT2, ATAT1, ATCAY, ATL1, ATP1A3,
ATP2B2, ATP2B3, ATP6V0A1, ATP6V0E2, ATP8A2, ATP9A, ATRNL1, B3GAT1, BEX1, BEX2, BEX4, BRSK1, BRSK2, BSCL2, BSN, BTBD8, CA11, CACNB4, CACNG3, CADM2, CADM3, CADPS, CALM1, CAMK2A, CAMK2B,
CAMK2N1, CAMKV, CDK5R1, CELF3, CEND1, CHD5, CHL1, CLASP2, CLCN4, CLIP3, CLVS2, CNKSR2, CNTN1, CPLX2, CREG2, CRMP1, CSRNP3, CTNNA2, CTNND2, DCLK1, DCLK2, DGKB, DIRAS2, DLG2, DLG4,
DLGAP1, DNAJC6, DNM1, DNM3, DOCK3, DOK6, DPYSL2, DPYSL5, DYNC1I1, ELAVL4, ENO2, ERC2, FAIM2, FAM131B, FAM180B, FAXC, FEZ1, FNBP1L, FRMPD4, FRRS1L, FUT9, FXYD6, FZD3, GABBR1, GABBR2,
GABRA4, GABRB2, GABRG2, GDAP1, GDI1, GNAO1, GNG2, GNG3, GPRASP1, GRIA1, GRIA4, GRIN1, GRIN2A, GRIN2B, GRM5, GSTA4, HECW1, HPCAL4, HSPA12A, IDS, INA, JAKMIP2, JPH4, KALRN, KCNA2,
KCNB1, KCNC2, KCNJ9, KCNQ2, KIAA1549L, KIDINS220, KIF1A, KIF1B, KIF21A, KIF3A, KIF3C, KIF5A, KIF5C, KIFAP3, KLC1, KNDC1, LONRF2, LRP1B, LSAMP, LY6H, MAGED4B, MAGI2, MAP1A, MAP1B, MAP2,
MAPK8IP1, MAPK8IP2, MAPRE3, MAPT, MARCHF6, MICU3, MLLT11, MTURN, MYEF2, MYO5A, MYT1L, NALCN, NAP1L2, NAP1L3, NAP1L5, NAPB, NBEA, NCAM1, NCS1, NDFIP1, NDRG4, NFASC, NGRN, NMNAT2, NOL4,
NOVA1, NRCAM, NREP, NRXN2, NRXN3, NSF, NSG2, NTRK2, NTRK3, OLFM1, OPCML, PACSIN1, PAK3, PCLO, PEX5L, PFN2, PGM2L1, PHF24, PHYHIP, PHYHIPL, PIANP, PJA2, PKIA, PLCB1, PNMA2,
PNMA8A, PNMA8B, PPFIA2, PPP1R9A, PPP2R2B, PPP2R2C, PREPL, PRRT2, PSD3, PTPRD, PTPRN2, PTPRT, RAB3A, RAB3C, RAB6B, RALYL, RAPGEF4, RBFOX1, RBFOX2, RCAN2, REEP1, REEP2, RGS7BP, RIMS1, RIMS2,
RIMS3, RPH3A, RTN1, RTN3, RUFY3, RUNDC3A, SCAMP5, SCD5, SCG3, SCN2A, SCN2B, SCN3A, SCN3B, SCN8A, SEPTIN3, SERINC1, SEZ6L, SGIP1, SH3GL2, SHC3, SLC17A7, SLC4A10, SLC6A1, SLC6A17, SLC8A2,
SLITRK1, SNAP25, SNAP91, SOX11, SPARCL1, SRCIN1, ST8SIA3, STMN4, STOX2, STX1B, STXBP1, STXBP5L, SULT4A1, SV2A, SV2B, SVOP, SYN1, SYN2, SYP, SYT1, SYT11, TAC4, TAGLN3, TCEAL2, TCEAL7,
TERF2IP, TMEM130, TMEM151B, TMEM178B, TMEM35A, TMEM59L, TMOD2, TPPP, TRIM2, TSPAN7, TTC3, TUB, TUBA1A, TUBB2A, TUBB2B, TUBB3, UCHL1, UNC13A, UNC80, USP11, WASF3, WDR47, ZC2HC1A, ZNF365, ZNF483
